Disease: congenital dyserythropoietic anemia type IIIa
Species: Rattus norvegicus
Database: Alliance of Genome Resources disease annotations
Description: A congenital dyserythropoietic anemia characterized by nonprogressive mild to moderate hemolytic anemia, macrocytosis in the peripheral blood, intravascular hemolysis, and giant multinucleated erythroblasts in the bone marrow and that has material basis in heterozygous mutation in the KIF23 gene on chromosome 15q23.
Identifier: DOID:0111399
Synonyms: anaemia with multinucleated erythroblasts; anemia with multinucleated erythroblasts; CDAN3A; CDA type 3A; hereditary benign erythroreticulosis
Parent terms: is a autosomal dominant disease; is a congenital dyserythropoietic anemia
Evidence codes: IEA electronic annotation

Associated genes (1):
- Kif23 (kinesin family member 23): implicated via orthology, IEA based on KIF23 (Hsa), Kif23 (Mmu)
